microRNA set: GO0032873 negative regulation of stress activated mapk cascade
Species: Homo sapiens
Database: miEAA, miRWalk GO mature

microRNAs (45):
- hsa-let-7a-5p
- hsa-let-7b-5p
- hsa-let-7c
- hsa-let-7c-5p
- hsa-let-7f-5p
- hsa-let-7g-5p
- hsa-miR-106b-3p
- hsa-miR-132-3p
- hsa-miR-133a-3p
- hsa-miR-134-5p
- hsa-miR-135a-5p
- hsa-miR-145-5p
- hsa-miR-149-5p
- hsa-miR-153-3p
- hsa-miR-15a-5p
- hsa-miR-17-5p
- hsa-miR-182-5p
- hsa-miR-183-5p
- hsa-miR-186-5p
- hsa-miR-196a-5p
- hsa-miR-20a-5p
- hsa-miR-21-5p
- hsa-miR-223-3p
- hsa-miR-24-3p
- hsa-miR-26a-5p
- hsa-miR-26b-5p
- hsa-miR-27a-3p
- hsa-miR-320a-3p
- hsa-miR-320b
- hsa-miR-335-5p
- hsa-miR-34a-5p
- hsa-miR-34b-3p
- hsa-miR-34b-5p
- hsa-miR-34c-5p
- hsa-miR-378a-3p
- hsa-miR-423-5p
- hsa-miR-429
- hsa-miR-449c-5p
- hsa-miR-451a
- hsa-miR-513a-3p
- hsa-miR-744-5p
- hsa-miR-9-5p
- hsa-miR-92a-3p
- hsa-miR-96-5p
- hsa-miR-98-5p
